GMP salvage
Mus musculus, Gene Ontology annotations

Any process which produces guanosine monophosphate from derivatives of it, without de novo synthesis.

Identifier: GO:0032263
Parent terms: is a GMP biosynthetic process; is a purine ribonucleotide salvage
Aspect: biological process
Evidence codes: IBA biological aspect of ancestor; IDA direct assay; IEA electronic annotation; IMP mutant phenotype; ISO sequence orthology; TAS traceable author statement

Genes annotated directly (11):
- Ampd2 (adenosine monophosphate deaminase 2): involved in, ISO PMID:29079593
- Impdh2 (inosine monophosphate dehydrogenase 2): involved in, TAS PMID:988789
- Ampd3 (adenosine monophosphate deaminase 3): involved in, ISO PMID:29079593
- Adk (adenosine kinase): involved in, IDA PMID:4348168; IDA PMID:718989
- Hprt1 (hypoxanthine phosphoribosyltransferase 1): acts upstream of or within, IMP (occurs in astrocyte; occurs in cerebral cortex) PMID:10037486 | involved in, IMP PMID:10037486; IMP PMID:718989; IBA; IEA; 1 more
- Impdh1 (inosine monophosphate dehydrogenase 1): involved in, TAS PMID:988789
- Aprt (adenine phosphoribosyl transferase): involved in, IDA PMID:718989
- Pnp (purine-nucleoside phosphorylase): involved in, IDA PMID:718989
- Gmps (guanine monophosphate synthetase): involved in, ISO PMID:6180773
- Ampd1 (adenosine monophosphate deaminase 1): involved in, IEA; ISO PMID:29079593
- Ada (adenosine deaminase): involved in, IDA PMID:718989
